DSTN (Homo sapiens): relations recorded in MSigDB transcription factor motif sets

DSTN has its expression controlled by AHR; AR; FOXF2; JUN; NR3C1; PGR; SRF; TCF3; YY1; ZEB1.